# PCAT1 (prostate cancer associated transcript 1)

Organism: Homo sapiens
Source: LncTarD

Positively regulated targets (12):
- AKT1 (AKT serine/threonine kinase 1): Head and neck cancer, cell proliferation(+); PMID 30987615
- ANXA10 (annexin A10): Esophagus squamous cell carcinoma, ceRNA(miR-508-3p), cell proliferation(+);cell invasion(+);cell migration(+); PMID 31920393
- CRKL (CRK like proto-oncogene, adaptor protein): Hepatocellular carcinoma, cell proliferation(+); PMID 28887306
- DKC1 (dyskerin pseudouridine synthase 1): Non-small cell lung cancer, cell proliferation(+);cell invasion(+);apoptosis process(-); PMID 33461333
- FSCN1 (fascin actin-bundling protein 1): Prostate cancer, ceRNA(miR-145-5p), tumorigenesis(+); PMID 28922730
- HMGB1 (high mobility group box 1): Hepatocellular carcinoma, ceRNA(miR-129-5p), cell metastasis(+);cell invasion(+); Malignant glioma, cell proliferation(+);radioresistance(+);DNA damage(+);apoptosis process(+); PMID 28931210, 30564876
- LRIG2 (leucine rich repeats and immunoglobulin like domains 2): Non-small cell lung cancer, ceRNA(miR-149-5p), cell growth(+);cell cycle(+);apoptosis process(-); PMID 30569478
- NEK2 (NIMA related kinase 2): Ovarian cancer, cell proliferation(+);cell migration(+);apoptosis process(-);WNT signaling pathway(+); PMID 31646554
- RAP1A (RAP1A, member of RAS oncogene family): Lung cancer, ceRNA(miR-324-5p), cell proliferation(+);apoptosis process(-); PMID 32864009
- WNT1 (Wnt family member 1): Cholangiocarcinoma, ceRNA(miR-122), cancer progression(+);WNT/beta-catenin signaling pathway(+); PMID 28753454
- WNT10B (Wnt family member 10B): The failure of hair follicle regeneration, ceRNA(miR-329), cell proliferation(+); PMID 32339605
- ZEB1 (zinc finger E-box binding homeobox 1): Gastric cancer, ceRNA(miR-128), chemoresistance(+); PMID 31352238

Negatively regulated targets (14):
- MIR326 (microRNA 326): Oesophageal squamous cell carcinoma, sponge, cell growth(+); Oesophageal squamous cell carcinoma, sponge, cell growth(+);cell cycle(+);tumorigenesis(+);AKT signaling pathway(+); PMID 31896067, 31273188
- CDKN1A (cyclin dependent kinase inhibitor 1A): Gastric cancer, cell proliferation(+);cell metastasis(+); PMID 28571676
- BAX (BCL2 associated X, apoptosis regulator): Colon cancer, cell migration(+);cell invasion(+);cell proliferation(+);chemosensitivity(-); PMID 33277833
- CENPF (centromere protein F): Prostate cancer, epigenetic regulation, cell cycle(-);cell proliferation(-); PMID 31090454
- miR-129-5p: Malignant glioma, cell proliferation(+);radioresistance(+);DNA damage(+);apoptosis process(+); PMID 30564876
- miR-124-3p: Ovarian cancer, sponge, cell proliferation(+);cell migration(+);cell invasion(+); PMID 31674073
- E-cadherin: Endometrial cancer, DNA methylation, cell migration(+);cell invasion(+); PMID 31927050
- ID1 (inhibitor of DNA binding 1): Prostate cancer, cell cycle(-);cell proliferation(-); PMID 31090454
- RBM5 (RNA binding motif protein 5): Pancreatic cancer, cell migration(+);cell invasion(+); PMID 31539121
- ID3 (inhibitor of DNA binding 3): Prostate cancer, cell cycle(-);cell proliferation(-); PMID 31090454
- miR-149-5p: Colorectal cancer, sponge, cell proliferation(+);cell migration(+);cell invasion(+);apoptosis process(-);cell growth(+); PMID 31646561
- miR-3667-3p: Prostate cancer, sponge, cell proliferation(+); PMID 25425964
- BCL2 (BCL2 apoptosis regulator): Colon cancer, cell migration(+);cell invasion(+);cell proliferation(+);chemosensitivity(-); PMID 33277833
- CENPE (centromere protein E): Prostate cancer, cell cycle(-);cell proliferation(-); PMID 31090454

Targets reported both ways (1):
- MYC (MYC proto-oncogene, bHLH transcription factor): Colorectal cancer, cell growth(+);apoptosis process(-); Prostate cancer, post-transcriptional level, cell proliferation(+); Head and neck cancer, cMYC/AKT1/p38/MAPK signaling pathway(-);apoptosis process(+); PMID 28855110, 25425964, 30987615

Targets, other relation (1):
- FKBP5 (FKBP prolyl isomerase 5): Prostate cancer, interact with protein, AKT signaling pathway(+);NF-kB signaling pathway(+); PMID 30773595
